# Acute sinusitis

Organism: Homo sapiens
Source: Enrichr library PheWeb 2019
Set type: genes mapped to variants associated with a trait
Resource: http://pheweb.sph.umich.edu/

Genes (14):
- CALM2 (calmodulin 2)
- CDCA7 (cell division cycle associated 7)
- EPHA6 (EPH receptor A6)
- HMGCLL1 (3-hydroxy-3-methylglutaryl-CoA lyase like 1)
- HS6ST1 (heparan sulfate 6-O-sulfotransferase 1)
- IGLV8-61 (immunoglobulin lambda variable 8-61)
- LIFR (LIF receptor subunit alpha)
- PID1 (phosphotyrosine interaction domain containing 1)
- PSAT1 (phosphoserine aminotransferase 1)
- SHCBP1 (SHC binding and spindle associated 1)
- TMEM132B (transmembrane protein 132B)
- ZNF385D (zinc finger protein 385D)
- ZNF41 (zinc finger protein 41)
- ZNF423 (zinc finger protein 423)
